Organism: Homo sapiens
Source: ScType database
Tissue: Immune_plus

Expressed markers (109):
- CLDN4 (claudin 4)
- ERBB2 (erb-b2 receptor tyrosine kinase 2)
- ARPC1A (actin related protein 2/3 complex subunit 1A)
- S100A13 (S100 calcium binding protein A13)
- SRARP (steroid receptor associated and regulated protein)
- LDLRAD4 (low density lipoprotein receptor class A domain containing 4)
- EMP2 (epithelial membrane protein 2)
- MIEN1 (migration and invasion enhancer 1)
- WFDC2 (WAP four-disulfide core domain 2)
- PERP (p53 apoptosis effector related to PMP22)
- KRT18 (keratin 18)
- METRN (meteorin, glial cell differentiation regulator)
- PCBD1 (pterin-4 alpha-carbinolamine dehydratase 1)
- PVALB (parvalbumin)
- SMIM22 (small integral membrane protein 22)
- TMEM106C (transmembrane protein 106C)
- TPD52 (tumor protein D52)
- STARD10 (StAR related lipid transfer domain containing 10)
- CRNDE (colorectal neoplasia differentially expressed)
- LSR (lipolysis stimulated lipoprotein receptor)
- BEX3 (brain expressed X-linked 3)
- CLDN3 (claudin 3)
- TSPAN1 (tetraspanin 1)
- KRT19 (keratin 19)
- PLAAT3 (phospholipase A and acyltransferase 3)
- ELF3 (E74 like ETS transcription factor 3)
- SRI (sorcin)
- NQO1 (NAD(P)H quinone dehydrogenase 1)
- CST3 (cystatin C)
- TFF1 (trefoil factor 1)
- KCNJ3 (potassium inwardly rectifying channel subfamily J member 3)
- NHERF1 (NHERF family PDZ scaffold protein 1)
- S100A16 (S100 calcium binding protein A16)
- TSTD1 (thiosulfate sulfurtransferase like domain containing 1)
- ZNF703 (zinc finger protein 703)
- LAGE3 (L antigen family member 3)
- CLU (clusterin)
- DSTN (destrin, actin depolymerizing factor)
- GGCT (gamma-glutamylcyclotransferase)
- FOXA1 (forkhead box A1)
- PPDPF (pancreatic progenitor cell differentiation and proliferation factor)
- LGALS3BP (galectin 3 binding protein)
- AGR2 (anterior gradient 2, protein disulphide isomerase family member)
- CDH1 (cadherin 1)
- NUPR1 (nuclear protein 1, transcriptional regulator)
- PIGT (phosphatidylinositol glycan anchor biosynthesis class T)
- MGST1 (microsomal glutathione S-transferase 1)
- RPL19 (ribosomal protein L19)
- PRLR (prolactin receptor)
- TFF3 (trefoil factor 3)
- H2AJ (H2A.J histone)
- SPDEF (SAM pointed domain containing ETS transcription factor)
- FXYD3 (FXYD domain containing ion transport regulator 3)
- NME4 (NME/NM23 nucleoside diphosphate kinase 4)
- EPCAM (epithelial cell adhesion molecule)
- TBC1D9 (TBC1 domain family member 9)
- TSPAN13 (tetraspanin 13)
- MUC1 (mucin 1, cell surface associated)
- AGR3 (anterior gradient 3, protein disulphide isomerase family member)
- COXFA4L3 (cytochrome c oxidase associated subunit FA4L3)
- H2AC6 (H2A clustered histone 6)
- XBP1 (X-box binding protein 1)
- SDC4 (syndecan 4)
- H1-2 (H1.2 linker histone, cluster member)
- MAGED2 (MAGE family member D2)
- TACSTD2 (tumor associated calcium signal transducer 2)
- CLDN7 (claudin 7)
- IGFBP2 (insulin like growth factor binding protein 2)
- TFAP2A (transcription factor AP-2 alpha)
- FKBP4 (FKBP prolyl isomerase 4)
- PBX1 (PBX homeobox 1)
- PRDX2 (peroxiredoxin 2)
- BAMBI (BMP and activin membrane bound inhibitor)
- KRT8 (keratin 8)
- TCEAL4 (transcription elongation factor A like 4)
- MDK (midkine)
- SERPINA5 (serpin family A member 5)
- CAMK2N1 (calcium/calmodulin dependent protein kinase II inhibitor 1)
- ESR1 (estrogen receptor 1)
- BLVRB (biliverdin reductase B)
- COX6C (cytochrome c oxidase subunit 6C)
- DCXR (dicarbonyl and L-xylulose reductase)
- KRT7 (keratin 7)
- ERBB3 (erb-b2 receptor tyrosine kinase 3)
- ZG16B (zymogen granule protein 16B)
- H1-0 (H1.0 linker histone)
- IFI27 (interferon alpha inducible protein 27)
- AZGP1 (alpha-2-glycoprotein 1, zinc-binding)
- MLPH (melanophilin)
- RHOBTB3 (Rho related BTB domain containing 3)
- S100A14 (S100 calcium binding protein A14)
- CPB1 (carboxypeptidase B1)
- AGL (amylo-alpha-1,6-glucosidase and 4-alpha-glucanotransferase)
- MARCKSL1 (MARCKS like 1)
- TNNT1 (troponin T1, slow skeletal type)
- GSTM3 (glutathione S-transferase mu 3)
- EIF1B (eukaryotic translation initiation factor 1B)
- SLC39A6 (solute carrier family 39 member 6)
- GP2 (glycoprotein 2)
- MPC2 (mitochondrial pyruvate carrier 2)
- SPINT2 (serine peptidase inhibitor, Kunitz type 2)
- GATA3 (GATA binding protein 3)
- CRABP2 (cellular retinoic acid binding protein 2)
- MORF4L2 (mortality factor 4 like 2)
- HES1 (hes family bHLH transcription factor 1)
- RAB25 (RAB25, member RAS oncogene family)
- HMGN1 (high mobility group nucleosome binding domain 1)
- BCAM (basal cell adhesion molecule (Lutheran blood group))
- HSPB1 (heat shock protein family B (small) member 1)

Cell type: Malignant.ER.MBC (SC), Immune_plus
